GAD Gene-Disease Associations
Organism: Homo sapiens
Source: Harmonizome
Gene-disease associations curated from genetic association studies

PNPLA3, TGFB1, TNF (liver cirrhosis, alcoholic; liver diseases, alcoholic; disease cluster belonging to disease group chemdependency (Genetic Association Database))
MTHFR (renal disease, end stage; hyperhomocystinemia; disease cluster belonging to disease group renal (Genetic Association Database))
MTHFR (hyperhomocysteinemia; myocardial infarction; disease cluster belonging to disease group metabolic (Genetic Association Database))
LRRK2 (dystonic disorders; multiple system atrophy; disease cluster belonging to disease group neurological (Genetic Association Database))
FAS, FASLG (helicobacter infections; intestinal neoplasms; precancerous conditions; stomach neoplasms; disease cluster belonging to disease group cancer (Genetic Association Database))
GDF9 (infertility, female; primary ovarian insufficiency; disease cluster belonging to disease group reproduction (Genetic Association Database))
HLA-DPB1 (berylliosis; occupational diseases; disease cluster belonging to disease group infection (Genetic Association Database))
IFT88 (depressive disorder; A condition characterized by pervasive dysphoric mood, loss of interests, and inability to experience pleasure. (Human Phenotype Ontology, HP_0000716))
IGF1, IGF1R, IGF2, IGF2R, IGFBP3 (brain neoplasms;)
GFRA2, GRIA4, NPAS3, NUDT9P1, TNR, XKR4 (iloperidone)
CYP11A1, CYP19A1, IL6, SRD5A1 (hyperandrogenism)
ADORA3, FCER1G, HLA-B, HLA-C, HLA-DRB1, MS4A2 (drug hypersensitivity; urticaria; disease cluster belonging to disease group pharmacogenomic (Genetic Association Database))
ALG10B, HCP5, HLA-B, MCTP2, OR5H2, ST6GAL1 (drug-induced liver injury (flucloxacillin); disease cluster belonging to disease group pharmacogenomic (Genetic Association Database))
CAT, GPX1, GSTM1, GSTP1, GSTT1, SOD2 (poisoning)
MTHFR (arthritis, psoriatic; arthritis, rheumatoid; spondylitis, ankylosing; disease cluster belonging to disease group immune (Genetic Association Database))
ACE (respiratory distress syndrome, adult; respiratory insufficiency; disease cluster belonging to disease group unknown (Genetic Association Database))
TGFB1 (cirrhosis; liver cancer; disease cluster belonging to disease group cancer (Genetic Association Database))
IDH1, IDH2 (myelodysplastic syndromes; myeloproliferative disorders; preleukemia; disease cluster belonging to disease group cancer (Genetic Association Database))
HLA-DQB1, HLA-DRB1, HLA-DRB3, HLA-DRB4, HLA-DRB5 (dementia; hallucinations; lewy body disease; disease cluster belonging to disease group psych (Genetic Association Database))
CYP2C19 (coronary stenosis; prosthesis failure; disease cluster belonging to disease group cardiovascular (Genetic Association Database))
NOTCH3 (brain infarction; cadasil; cerebral hemorrhage;; disease cluster belonging to disease group cardiovascular (Genetic Association Database))
EGFR (carcinoma, non-small-cell lung; lung neoplasms; neoplasm metastasis; neoplasm of lung; disease cluster belonging to disease group cancer (Genetic Association Database))
ITGAL, ITGAM, ITGAX, PLAT, SERPINE1 (gastric ulcer)
HLA-DPB1, HLA-DQA1, HLA-DQB1, HLA-DRB1, IL1B, IL1RN (cirrhosis, primary biliary; disease cluster belonging to disease group unknown (Genetic Association Database))
CYP3A4, CYP3A5, CYP3A7, POR (midazolam)
SLC6A4 (aphthous stomatitis; A stomatitis characterized by the repeated formation of benign and non-contagious mouth ulcers. (Human Disease Ontology, DOID_9663))
ACE, AGT, AGTR1, COMT, SLC6A4, TBX1 (chromosome deletion)
IL18 (hemophilia a; hepatitis c, chronic; substance abuse, intravenous; disease cluster belonging to disease group hematological (Genetic Association Database))
FRMD4B (cardiomyopathies; heart failure; disease cluster belonging to disease group cardiovascular (Genetic Association Database))
MTHFR, TCN1 (homocysteine; vitamin b12; transcobalamin; disease cluster belonging to disease group metabolic (Genetic Association Database))
